Organism: Homo sapiens
Source: Enrichr library Rare Diseases AutoRIF Gene Lists
Set type: genes associated with a disease
Resource: https://amp.pharm.mssm.edu/geneshot/

Genes (30):
PTCH1, HP, BRAF, RHO, PTS, FGFR3, NES, GPC6, GLI1, NUMB, FGR, PIK3CA, ADAMTS4, CORIN, CAST, BAD, FBN1, IGHD, PALM, TES, PTH, FAS, CHM, SHH, REN,
CAD, SRI, CD34, AFP, IHH

Gene set: Congenital short femur
